Organism: Homo sapiens
Source: DisGeNET, curated associations
Class: Sign or Symptom

Associated genes (5):
- ATP7A (ATPase copper transporting alpha): score 0.30; CTD; 2 papers
- GDNF (glial cell derived neurotrophic factor): score 0.30; CTD; 1 papers
- PITX3 (paired like homeodomain 3): score 0.30; CTD; 1 papers
- ALDH5A1 (aldehyde dehydrogenase 5 family member A1): score 0.30; CTD; 1 papers
- CNDP1 (carnosine dipeptidase 1): score 0.30; CTD; 1 papers

Disease: Neurologic Signs
UMLS: C0751378
